Phenotype: Inability to walk by childhood/adolescence
Species: Homo sapiens
Database: Human Phenotype Ontology gene annotations
Identifier: HP:0006915
Parent terms: is a Inability to walk

Genes with this phenotype in their diseases (10):
- BORCS8 (BLOC-1 related complex subunit 8): neurodegeneration, infantile-onset, with optic atrophy and brain abnormalities (OMIM:620987, 5/5)
- GDAP1 (ganglioside induced differentiation associated protein 1): Charcot-Marie-Tooth disease type 4A (OMIM:214400)
- INPP4A (inositol polyphosphate-4-phosphatase type I A): neurodevelopmental disorder with growth impairment, quadriparesis, and poor or absent speech (OMIM:621354, 21/21)
- KCNT1 (potassium sodium-activated channel subfamily T member 1): developmental and epileptic encephalopathy, 14 (OMIM:614959, 3/8)
- LGI1 (leucine rich glioma inactivated 1): developmental and epileptic encephalopathy 121 (OMIM:621475, 4/4)
- MED16 (mediator complex subunit 16): Guillouet-Gordon syndrome (OMIM:621220, 2/2)
- MFN2 (mitofusin 2): Autosomal dominant Charcot-Marie-Tooth disease type 2A2 (ORPHA:99947, occasional)
- SLC6A17 (solute carrier family 6 member 17): intellectual developmental disorder, autosomal recessive 48 (OMIM:616269, 1/1)
- TRPM3 (transient receptor potential cation channel subfamily M member 3): neurodevelopmental disorder with hypotonia, dysmorphic facies, and skeletal anomalies, with or without seizures (OMIM:620224, 2/8)
- UNC13A (unc-13 homolog A): neurodevelopmental disorder with speech delay, movement abnormalities, and seizures (OMIM:621456, 1/1)
